Organism: Homo sapiens
Source: miEAA, KEGG mature

microRNAs (1011):
hsa-let-7a-5p, hsa-let-7b-5p, hsa-let-7c-5p, hsa-let-7d-5p, hsa-let-7e-5p, hsa-let-7f-5p, hsa-let-7g-5p, hsa-let-7i-5p, hsa-miR-1-3p, hsa-miR-100-5p, hsa-miR-101-3p, hsa-miR-101-5p, hsa-miR-103a-2-5p, hsa-miR-103a-3p, hsa-miR-105-5p, hsa-miR-106a-3p, hsa-miR-106a-5p, hsa-miR-106b-3p, hsa-miR-106b-5p, hsa-miR-107, hsa-miR-10a-5p, hsa-miR-10b-5p, hsa-miR-1180-5p, hsa-miR-1183, hsa-miR-1184,
hsa-miR-1185-5p, hsa-miR-1197, hsa-miR-1199-5p, hsa-miR-1200, hsa-miR-1207-3p, hsa-miR-1207-5p, hsa-miR-122-5p, hsa-miR-1224-3p, hsa-miR-1225-3p, hsa-miR-1226-3p, hsa-miR-1228-3p, hsa-miR-1229-3p, hsa-miR-122b-5p, hsa-miR-1236-3p, hsa-miR-1238-5p, hsa-miR-124-3p, hsa-miR-124-5p, hsa-miR-1245a, hsa-miR-1245b-5p, hsa-miR-1249-3p, hsa-miR-1249-5p, hsa-miR-1250-3p, hsa-miR-1251-3p, hsa-miR-1255a, hsa-miR-1255b-2-3p,
hsa-miR-1255b-5p, hsa-miR-1257, hsa-miR-125a-3p, hsa-miR-125a-5p, hsa-miR-125b-5p, hsa-miR-126-3p, hsa-miR-1260a, hsa-miR-1260b, hsa-miR-1266-3p, hsa-miR-1267, hsa-miR-127-3p, hsa-miR-127-5p, hsa-miR-1273h-5p, hsa-miR-1276, hsa-miR-1277-5p, hsa-miR-128-3p, hsa-miR-1284, hsa-miR-1287-5p, hsa-miR-1288-5p, hsa-miR-129-5p, hsa-miR-1294, hsa-miR-1295b-5p, hsa-miR-1296-3p, hsa-miR-1297, hsa-miR-1298-5p,
hsa-miR-1301-3p, hsa-miR-1302, hsa-miR-1303, hsa-miR-1304-3p, hsa-miR-1306-5p, hsa-miR-1307-3p, hsa-miR-130a-3p, hsa-miR-130a-5p, hsa-miR-130b-3p, hsa-miR-130b-5p, hsa-miR-132-3p, hsa-miR-1324, hsa-miR-133a-3p, hsa-miR-133b, hsa-miR-1343-3p, hsa-miR-135a-5p, hsa-miR-135b-5p, hsa-miR-136-5p, hsa-miR-139-5p, hsa-miR-140-3p, hsa-miR-141-3p, hsa-miR-141-5p, hsa-miR-142-3p, hsa-miR-142-5p, hsa-miR-143-3p,
hsa-miR-144-3p, hsa-miR-145-3p, hsa-miR-145-5p, hsa-miR-1468-3p, hsa-miR-1470, hsa-miR-148b-3p, hsa-miR-149-3p, hsa-miR-149-5p, hsa-miR-150-5p, hsa-miR-152-3p, hsa-miR-153-3p, hsa-miR-1537-3p, hsa-miR-155-3p, hsa-miR-155-5p, hsa-miR-15a-5p, hsa-miR-15b-5p, hsa-miR-16-5p, hsa-miR-17-3p, hsa-miR-17-5p, hsa-miR-181a-5p, hsa-miR-181b-2-3p, hsa-miR-181b-3p, hsa-miR-181b-5p, hsa-miR-181c-5p, hsa-miR-182-5p,
hsa-miR-1827, hsa-miR-183-5p, hsa-miR-184, hsa-miR-185-5p, hsa-miR-186-3p, hsa-miR-186-5p, hsa-miR-187-3p, hsa-miR-188-3p, hsa-miR-188-5p, hsa-miR-18a-3p, hsa-miR-18a-5p, hsa-miR-190a-3p, hsa-miR-190b-5p, hsa-miR-191-5p, hsa-miR-1912-3p, hsa-miR-1913, hsa-miR-1914-3p, hsa-miR-192-5p, hsa-miR-193a-3p, hsa-miR-193b-3p, hsa-miR-193b-5p, hsa-miR-195-5p, hsa-miR-196a-3p, hsa-miR-196b-5p, hsa-miR-197-3p,
hsa-miR-1972, hsa-miR-1976, hsa-miR-199a-5p, hsa-miR-19a-3p, hsa-miR-19b-3p, hsa-miR-200a-3p, hsa-miR-200a-5p, hsa-miR-200b-3p, hsa-miR-200c-3p, hsa-miR-200c-5p, hsa-miR-202-3p, hsa-miR-203a-3p, hsa-miR-204-3p, hsa-miR-204-5p, hsa-miR-205-5p, hsa-miR-208a-5p, hsa-miR-208b-5p, hsa-miR-20a-3p, hsa-miR-20a-5p, hsa-miR-20b-3p, hsa-miR-20b-5p, hsa-miR-21-3p, hsa-miR-21-5p, hsa-miR-210-3p, hsa-miR-211-3p,
hsa-miR-211-5p, hsa-miR-2114-3p, hsa-miR-2114-5p, hsa-miR-2116-5p, hsa-miR-2117, hsa-miR-212-5p, hsa-miR-214-3p, hsa-miR-214-5p, hsa-miR-215-5p, hsa-miR-216a-5p, hsa-miR-216b-3p, hsa-miR-217-5p, hsa-miR-218-1-3p, hsa-miR-218-5p, hsa-miR-219a-1-3p, hsa-miR-22-3p, hsa-miR-22-5p, hsa-miR-221-3p, hsa-miR-221-5p, hsa-miR-222-3p, hsa-miR-223-5p, hsa-miR-23a-3p, hsa-miR-23b-3p, hsa-miR-24-3p, hsa-miR-2467-3p,
hsa-miR-2467-5p, hsa-miR-25-3p, hsa-miR-25-5p, hsa-miR-26a-1-3p, hsa-miR-26a-2-3p, hsa-miR-26a-5p, hsa-miR-26b-3p, hsa-miR-26b-5p, hsa-miR-27a-3p, hsa-miR-27b-3p, hsa-miR-297, hsa-miR-298, hsa-miR-29a-3p, hsa-miR-29a-5p, hsa-miR-29b-2-5p, hsa-miR-29b-3p, hsa-miR-29c-3p, hsa-miR-301a-3p, hsa-miR-301a-5p, hsa-miR-301b-3p, hsa-miR-301b-5p, hsa-miR-302a-3p, hsa-miR-302b-3p, hsa-miR-302b-5p, hsa-miR-302c-3p,
hsa-miR-302c-5p, hsa-miR-302d-3p, hsa-miR-302d-5p, hsa-miR-302e, hsa-miR-302f, hsa-miR-3064-5p, hsa-miR-3065-3p, hsa-miR-3065-5p, hsa-miR-30a-5p, hsa-miR-30b-3p, hsa-miR-30b-5p, hsa-miR-30c-1-3p, hsa-miR-30c-2-3p, hsa-miR-30c-5p, hsa-miR-30d-5p, hsa-miR-30e-5p, hsa-miR-3116, hsa-miR-3120-3p, hsa-miR-3122, hsa-miR-3124-3p, hsa-miR-3125, hsa-miR-3126-3p, hsa-miR-3126-5p, hsa-miR-3127-5p, hsa-miR-3128,
hsa-miR-3133, hsa-miR-3135b, hsa-miR-3136-5p, hsa-miR-3137, hsa-miR-3140-3p, hsa-miR-3142, hsa-miR-3143, hsa-miR-3144-3p, hsa-miR-3148, hsa-miR-3151-3p, hsa-miR-3153, hsa-miR-3158-5p, hsa-miR-3159, hsa-miR-3163, hsa-miR-3174, hsa-miR-3179, hsa-miR-3180-5p, hsa-miR-3187-3p, hsa-miR-3188, hsa-miR-3190-3p, hsa-miR-3192-3p, hsa-miR-3192-5p, hsa-miR-3194-5p, hsa-miR-32-5p, hsa-miR-3201,
hsa-miR-3202, hsa-miR-320a-3p, hsa-miR-320b, hsa-miR-320e, hsa-miR-324-3p, hsa-miR-325, hsa-miR-326, hsa-miR-328-3p, hsa-miR-329-3p, hsa-miR-331-3p, hsa-miR-335-3p, hsa-miR-335-5p, hsa-miR-339-5p, hsa-miR-340-5p, hsa-miR-342-5p, hsa-miR-346, hsa-miR-34a-3p, hsa-miR-34a-5p, hsa-miR-34b-3p, hsa-miR-3606-3p, hsa-miR-3606-5p, hsa-miR-361-3p, hsa-miR-361-5p, hsa-miR-3611, hsa-miR-3613-3p,
hsa-miR-3614-5p, hsa-miR-3616-3p, hsa-miR-3616-5p, hsa-miR-3617-3p, hsa-miR-362-3p, hsa-miR-362-5p, hsa-miR-3622a-3p, hsa-miR-3622a-5p, hsa-miR-3622b-3p, hsa-miR-363-3p, hsa-miR-363-5p, hsa-miR-3652, hsa-miR-3658, hsa-miR-3659, hsa-miR-365a-3p, hsa-miR-3660, hsa-miR-3662, hsa-miR-3663-5p, hsa-miR-3664-3p, hsa-miR-3666, hsa-miR-367-3p, hsa-miR-367-5p, hsa-miR-3671, hsa-miR-3672, hsa-miR-3674,
hsa-miR-3679-3p, hsa-miR-3679-5p, hsa-miR-3680-3p, hsa-miR-3685, hsa-miR-3688-5p, hsa-miR-3689a-3p, hsa-miR-3689a-5p, hsa-miR-3689b-3p, hsa-miR-3689b-5p, hsa-miR-3689c, hsa-miR-3689d, hsa-miR-3689e, hsa-miR-3689f, hsa-miR-369-3p, hsa-miR-3692-3p, hsa-miR-370-5p, hsa-miR-3714, hsa-miR-371a-3p, hsa-miR-371a-5p, hsa-miR-371b-5p, hsa-miR-372-3p, hsa-miR-372-5p, hsa-miR-373-3p, hsa-miR-373-5p, hsa-miR-374a-3p,
hsa-miR-374a-5p, hsa-miR-374b-5p, hsa-miR-375-3p, hsa-miR-376a-3p, hsa-miR-376a-5p, hsa-miR-377-3p, hsa-miR-377-5p, hsa-miR-378a-3p, hsa-miR-378a-5p, hsa-miR-378g, hsa-miR-382-3p, hsa-miR-382-5p, hsa-miR-383-3p, hsa-miR-383-5p, hsa-miR-384, hsa-miR-3908, hsa-miR-3910, hsa-miR-3913-5p, hsa-miR-3914, hsa-miR-3915, hsa-miR-3916, hsa-miR-3928-3p, hsa-miR-3929, hsa-miR-3934-5p, hsa-miR-3937,
hsa-miR-3941, hsa-miR-3943, hsa-miR-3945, hsa-miR-3973, hsa-miR-3975, hsa-miR-3977, hsa-miR-3978, hsa-miR-409-3p, hsa-miR-410-3p, hsa-miR-411-5p, hsa-miR-412-3p, hsa-miR-421, hsa-miR-422a, hsa-miR-423-5p, hsa-miR-424-5p, hsa-miR-425-3p, hsa-miR-425-5p, hsa-miR-4252, hsa-miR-4253, hsa-miR-4255, hsa-miR-4257, hsa-miR-4267, hsa-miR-4269, hsa-miR-4270, hsa-miR-4272,
hsa-miR-4277, hsa-miR-4279, hsa-miR-4280, hsa-miR-4282, hsa-miR-4284, hsa-miR-4286, hsa-miR-429, hsa-miR-4292, hsa-miR-4295, hsa-miR-4298, hsa-miR-4306, hsa-miR-4307, hsa-miR-4310, hsa-miR-4311, hsa-miR-4313, hsa-miR-4314, hsa-miR-4319, hsa-miR-432-3p, hsa-miR-4320, hsa-miR-4324, hsa-miR-4325, hsa-miR-4328, hsa-miR-4418, hsa-miR-4420, hsa-miR-4421,
hsa-miR-4423-5p, hsa-miR-4424, hsa-miR-4428, hsa-miR-4430, hsa-miR-4433a-3p, hsa-miR-4434, hsa-miR-4435, hsa-miR-4436a, hsa-miR-4436b-3p, hsa-miR-4437, hsa-miR-4438, hsa-miR-4439, hsa-miR-4441, hsa-miR-4443, hsa-miR-4445-3p, hsa-miR-4446-3p, hsa-miR-4446-5p, hsa-miR-4452, hsa-miR-4454, hsa-miR-4458, hsa-miR-4460, hsa-miR-4462, hsa-miR-4465, hsa-miR-4468, hsa-miR-4469,
hsa-miR-4476, hsa-miR-4478, hsa-miR-4480, hsa-miR-4490, hsa-miR-4493, hsa-miR-4500, hsa-miR-4501, hsa-miR-4505, hsa-miR-450a-1-3p, hsa-miR-450b-5p, hsa-miR-4513, hsa-miR-4516, hsa-miR-451b, hsa-miR-4524a-3p, hsa-miR-4524a-5p, hsa-miR-4524b-5p, hsa-miR-4525, hsa-miR-4526, hsa-miR-4531, hsa-miR-4533, hsa-miR-4534, hsa-miR-4537, hsa-miR-454-3p, hsa-miR-454-5p, hsa-miR-4540,
hsa-miR-4632-5p, hsa-miR-4635, hsa-miR-4636, hsa-miR-4638-5p, hsa-miR-4644, hsa-miR-4646-5p, hsa-miR-4648, hsa-miR-4649-3p, hsa-miR-4651, hsa-miR-4653-3p, hsa-miR-4658, hsa-miR-4664-5p, hsa-miR-4667-3p, hsa-miR-4668-3p, hsa-miR-4668-5p, hsa-miR-4670-3p, hsa-miR-4672, hsa-miR-4674, hsa-miR-4676-5p, hsa-miR-4677-5p, hsa-miR-4679, hsa-miR-4680-3p, hsa-miR-4682, hsa-miR-4683, hsa-miR-4684-3p,
hsa-miR-4690-3p, hsa-miR-4691-5p, hsa-miR-4693-3p, hsa-miR-4694-3p, hsa-miR-4695-5p, hsa-miR-4699-5p, hsa-miR-4701-5p, hsa-miR-4703-3p, hsa-miR-4708-5p, hsa-miR-4709-3p, hsa-miR-4710, hsa-miR-4716-3p, hsa-miR-4716-5p, hsa-miR-4717-3p, hsa-miR-4717-5p, hsa-miR-4719, hsa-miR-4721, hsa-miR-4722-3p, hsa-miR-4722-5p, hsa-miR-4725-5p, hsa-miR-4727-3p, hsa-miR-4728-5p, hsa-miR-4731-3p, hsa-miR-4731-5p, hsa-miR-4732-3p,
hsa-miR-4736, hsa-miR-4738-5p, hsa-miR-4740-3p, hsa-miR-4743-5p, hsa-miR-4747-5p, hsa-miR-4753-3p, hsa-miR-4753-5p, hsa-miR-4755-3p, hsa-miR-4755-5p, hsa-miR-4757-5p, hsa-miR-4758-5p, hsa-miR-4761-5p, hsa-miR-4762-3p, hsa-miR-4762-5p, hsa-miR-4763-3p, hsa-miR-4766-5p, hsa-miR-4768-3p, hsa-miR-4768-5p, hsa-miR-4770, hsa-miR-4772-3p, hsa-miR-4773, hsa-miR-4774-5p, hsa-miR-4778-3p, hsa-miR-4781-3p, hsa-miR-4786-5p,
hsa-miR-4787-5p, hsa-miR-4789-3p, hsa-miR-4789-5p, hsa-miR-4790-3p, hsa-miR-4791, hsa-miR-4794, hsa-miR-4795-5p, hsa-miR-4796-3p, hsa-miR-4796-5p, hsa-miR-4797-5p, hsa-miR-4799-5p, hsa-miR-4801, hsa-miR-4802-3p, hsa-miR-4802-5p, hsa-miR-483-3p, hsa-miR-483-5p, hsa-miR-484, hsa-miR-485-5p, hsa-miR-486-5p, hsa-miR-490-3p, hsa-miR-490-5p, hsa-miR-492, hsa-miR-494-3p, hsa-miR-494-5p, hsa-miR-495-3p,
hsa-miR-496, hsa-miR-497-5p, hsa-miR-498-5p, hsa-miR-5000-3p, hsa-miR-5000-5p, hsa-miR-5001-3p, hsa-miR-5004-3p, hsa-miR-5006-3p, hsa-miR-5007-5p, hsa-miR-5008-5p, hsa-miR-500a-3p, hsa-miR-500a-5p, hsa-miR-500b-3p, hsa-miR-501-3p, hsa-miR-501-5p, hsa-miR-5010-5p, hsa-miR-5011-5p, hsa-miR-502-3p, hsa-miR-503-5p, hsa-miR-504-3p, hsa-miR-504-5p, hsa-miR-505-5p, hsa-miR-506-3p, hsa-miR-508-3p, hsa-miR-5087,
hsa-miR-5089-5p, hsa-miR-509-3-5p, hsa-miR-509-5p, hsa-miR-510-3p, hsa-miR-510-5p, hsa-miR-511-3p, hsa-miR-512-3p, hsa-miR-512-5p, hsa-miR-513a-3p, hsa-miR-513c-3p, hsa-miR-516b-5p, hsa-miR-5189-3p, hsa-miR-518a-5p, hsa-miR-518c-3p, hsa-miR-5192, hsa-miR-5193, hsa-miR-5194, hsa-miR-5196-5p, hsa-miR-519a-3p, hsa-miR-519b-3p, hsa-miR-519c-3p, hsa-miR-519d-3p, hsa-miR-520a-3p, hsa-miR-520a-5p, hsa-miR-520b-3p,
hsa-miR-520c-3p, hsa-miR-520d-3p, hsa-miR-520d-5p, hsa-miR-520e-3p, hsa-miR-520g-3p, hsa-miR-520h, hsa-miR-521, hsa-miR-524-5p, hsa-miR-525-5p, hsa-miR-526b-3p, hsa-miR-526b-5p, hsa-miR-541-3p, hsa-miR-542-3p, hsa-miR-543, hsa-miR-544a, hsa-miR-544b, hsa-miR-545-3p, hsa-miR-548a-3p, hsa-miR-548a-5p, hsa-miR-548aa, hsa-miR-548ab, hsa-miR-548ac, hsa-miR-548ad-5p, hsa-miR-548ae-3p, hsa-miR-548ae-5p,
hsa-miR-548ah-3p, hsa-miR-548aj-3p, hsa-miR-548aj-5p, hsa-miR-548ak, hsa-miR-548al, hsa-miR-548am-3p, hsa-miR-548am-5p, hsa-miR-548ao-5p, hsa-miR-548ap-3p, hsa-miR-548ap-5p, hsa-miR-548aq-3p, hsa-miR-548aq-5p, hsa-miR-548ar-3p, hsa-miR-548ar-5p, hsa-miR-548as-3p, hsa-miR-548as-5p, hsa-miR-548at-3p, hsa-miR-548at-5p, hsa-miR-548au-5p, hsa-miR-548av-3p, hsa-miR-548aw, hsa-miR-548ax, hsa-miR-548ay-3p, hsa-miR-548ay-5p, hsa-miR-548az-3p,
hsa-miR-548az-5p, hsa-miR-548b-5p, hsa-miR-548bb-3p, hsa-miR-548bb-5p, hsa-miR-548c-3p, hsa-miR-548c-5p, hsa-miR-548d-3p, hsa-miR-548d-5p, hsa-miR-548e-3p, hsa-miR-548f-3p, hsa-miR-548f-5p, hsa-miR-548g-3p, hsa-miR-548g-5p, hsa-miR-548h-3p, hsa-miR-548h-5p, hsa-miR-548i, hsa-miR-548j-3p, hsa-miR-548j-5p, hsa-miR-548l, hsa-miR-548n, hsa-miR-548o-5p, hsa-miR-548q, hsa-miR-548s, hsa-miR-548t-3p, hsa-miR-548t-5p,
hsa-miR-548w, hsa-miR-548x-3p, hsa-miR-548x-5p, hsa-miR-548y, hsa-miR-548z, hsa-miR-551b-5p, hsa-miR-552-5p, hsa-miR-5579-5p, hsa-miR-5580-3p, hsa-miR-5582-3p, hsa-miR-5582-5p, hsa-miR-5583-3p, hsa-miR-5589-3p, hsa-miR-5589-5p, hsa-miR-559, hsa-miR-5590-3p, hsa-miR-5590-5p, hsa-miR-561-3p, hsa-miR-561-5p, hsa-miR-564, hsa-miR-567, hsa-miR-5680, hsa-miR-5683, hsa-miR-5685, hsa-miR-5687,
hsa-miR-5688, hsa-miR-5690, hsa-miR-5692a, hsa-miR-5692b, hsa-miR-5692c, hsa-miR-5699-3p, hsa-miR-5701, hsa-miR-5703, hsa-miR-5705, hsa-miR-571, hsa-miR-573, hsa-miR-574-5p, hsa-miR-575, hsa-miR-578, hsa-miR-5787, hsa-miR-582-5p, hsa-miR-583, hsa-miR-584-3p, hsa-miR-588, hsa-miR-589-5p, hsa-miR-590-3p, hsa-miR-593-5p, hsa-miR-595, hsa-miR-596, hsa-miR-603,
hsa-miR-605-3p, hsa-miR-607, hsa-miR-6073, hsa-miR-6074, hsa-miR-6079, hsa-miR-608, hsa-miR-6081, hsa-miR-6084, hsa-miR-6086, hsa-miR-6088, hsa-miR-6089, hsa-miR-609, hsa-miR-6124, hsa-miR-6126, hsa-miR-6131, hsa-miR-6134, hsa-miR-615-3p, hsa-miR-616-5p, hsa-miR-619-5p, hsa-miR-623, hsa-miR-627-3p, hsa-miR-627-5p, hsa-miR-638, hsa-miR-642a-3p, hsa-miR-642b-3p,
hsa-miR-646, hsa-miR-649, hsa-miR-6499-3p, hsa-miR-6500-3p, hsa-miR-6501-5p, hsa-miR-6504-3p, hsa-miR-6504-5p, hsa-miR-6506-5p, hsa-miR-6507-3p, hsa-miR-6508-5p, hsa-miR-6509-5p, hsa-miR-6512-5p, hsa-miR-6513-3p, hsa-miR-6513-5p, hsa-miR-6514-3p, hsa-miR-6515-3p, hsa-miR-6515-5p, hsa-miR-652-5p, hsa-miR-654-5p, hsa-miR-655-5p, hsa-miR-658, hsa-miR-659-3p, hsa-miR-660-3p, hsa-miR-661, hsa-miR-663a,
hsa-miR-664a-5p, hsa-miR-665, hsa-miR-668-5p, hsa-miR-670-3p, hsa-miR-670-5p, hsa-miR-671-3p, hsa-miR-671-5p, hsa-miR-6715b-5p, hsa-miR-6716-5p, hsa-miR-6717-5p, hsa-miR-6719-3p, hsa-miR-6722-5p, hsa-miR-6726-3p, hsa-miR-6727-3p, hsa-miR-6727-5p, hsa-miR-6729-3p, hsa-miR-6730-3p, hsa-miR-6731-5p, hsa-miR-6732-3p, hsa-miR-6733-5p, hsa-miR-6735-5p, hsa-miR-6736-3p, hsa-miR-6737-5p, hsa-miR-6738-5p, hsa-miR-6739-5p,
hsa-miR-6741-3p, hsa-miR-6742-3p, hsa-miR-6744-3p, hsa-miR-6744-5p, hsa-miR-6745, hsa-miR-6746-3p, hsa-miR-6746-5p, hsa-miR-6747-3p, hsa-miR-6747-5p, hsa-miR-6748-3p, hsa-miR-6751-3p, hsa-miR-6752-3p, hsa-miR-6754-5p, hsa-miR-6755-5p, hsa-miR-6760-5p, hsa-miR-6762-5p, hsa-miR-6765-3p, hsa-miR-6768-3p, hsa-miR-6768-5p, hsa-miR-6769a-5p, hsa-miR-6769b-5p, hsa-miR-6771-5p, hsa-miR-6772-5p, hsa-miR-6776-5p, hsa-miR-6777-5p,
hsa-miR-6778-3p, hsa-miR-6779-5p, hsa-miR-6780a-5p, hsa-miR-6783-3p, hsa-miR-6785-5p, hsa-miR-6787-3p, hsa-miR-6788-5p, hsa-miR-6790-3p, hsa-miR-6790-5p, hsa-miR-6791-3p, hsa-miR-6791-5p, hsa-miR-6792-3p, hsa-miR-6793-3p, hsa-miR-6794-5p, hsa-miR-6797-5p, hsa-miR-6799-5p, hsa-miR-6804-5p, hsa-miR-6807-3p, hsa-miR-6807-5p, hsa-miR-6808-3p, hsa-miR-6808-5p, hsa-miR-6809-3p, hsa-miR-6811-3p, hsa-miR-6812-5p, hsa-miR-6813-3p,
hsa-miR-6815-3p, hsa-miR-6819-5p, hsa-miR-6821-3p, hsa-miR-6821-5p, hsa-miR-6823-3p, hsa-miR-6826-5p, hsa-miR-6828-5p, hsa-miR-6829-3p, hsa-miR-6829-5p, hsa-miR-6830-5p, hsa-miR-6832-3p, hsa-miR-6832-5p, hsa-miR-6833-3p, hsa-miR-6836-3p, hsa-miR-6838-3p, hsa-miR-6838-5p, hsa-miR-6842-3p, hsa-miR-6843-3p, hsa-miR-6844, hsa-miR-6845-5p, hsa-miR-6846-3p, hsa-miR-6847-3p, hsa-miR-6847-5p, hsa-miR-6848-3p, hsa-miR-6849-3p,
hsa-miR-6850-3p, hsa-miR-6851-5p, hsa-miR-6852-5p, hsa-miR-6855-3p, hsa-miR-6857-3p, hsa-miR-6858-3p, hsa-miR-6859-3p, hsa-miR-6859-5p, hsa-miR-6862-5p, hsa-miR-6864-3p, hsa-miR-6865-3p, hsa-miR-6866-3p, hsa-miR-6866-5p, hsa-miR-6867-5p, hsa-miR-6871-5p, hsa-miR-6872-3p, hsa-miR-6873-3p, hsa-miR-6873-5p, hsa-miR-6875-3p, hsa-miR-6875-5p, hsa-miR-6876-5p, hsa-miR-6878-3p, hsa-miR-6878-5p, hsa-miR-6879-5p, hsa-miR-6880-5p,
hsa-miR-6881-3p, hsa-miR-6883-5p, hsa-miR-6884-3p, hsa-miR-6884-5p, hsa-miR-6885-3p, hsa-miR-6887-3p, hsa-miR-6889-3p, hsa-miR-6890-3p, hsa-miR-6890-5p, hsa-miR-6893-5p, hsa-miR-6894-5p, hsa-miR-7-1-3p, hsa-miR-7-2-3p, hsa-miR-7-5p, hsa-miR-7106-5p, hsa-miR-7109-3p, hsa-miR-7113-3p, hsa-miR-7114-3p, hsa-miR-7150, hsa-miR-7151-3p, hsa-miR-7151-5p, hsa-miR-7153-3p, hsa-miR-7154-3p, hsa-miR-7156-3p, hsa-miR-7157-5p,
hsa-miR-7160-5p, hsa-miR-7162-3p, hsa-miR-718, hsa-miR-744-3p, hsa-miR-744-5p, hsa-miR-7515, hsa-miR-764, hsa-miR-765, hsa-miR-766-5p, hsa-miR-767-5p, hsa-miR-769-3p, hsa-miR-7703, hsa-miR-7843-5p, hsa-miR-7847-3p, hsa-miR-7848-3p, hsa-miR-7851-3p, hsa-miR-7853-5p, hsa-miR-7855-5p, hsa-miR-7856-5p, hsa-miR-7973, hsa-miR-7974, hsa-miR-7977, hsa-miR-8053, hsa-miR-8055, hsa-miR-8062,
hsa-miR-8065, hsa-miR-8066, hsa-miR-8067, hsa-miR-8068, hsa-miR-8073, hsa-miR-8077, hsa-miR-8079, hsa-miR-8082, hsa-miR-8084, hsa-miR-8085, hsa-miR-8086, hsa-miR-8485, hsa-miR-873-5p, hsa-miR-877-3p, hsa-miR-877-5p, hsa-miR-887-5p, hsa-miR-888-3p, hsa-miR-889-5p, hsa-miR-891a-3p, hsa-miR-9-5p, hsa-miR-921, hsa-miR-924, hsa-miR-92a-1-5p, hsa-miR-92a-2-5p, hsa-miR-92a-3p,
hsa-miR-92b-3p, hsa-miR-93-3p, hsa-miR-93-5p, hsa-miR-939-3p, hsa-miR-940, hsa-miR-941, hsa-miR-943, hsa-miR-95-5p, hsa-miR-98-5p, hsa-miR-99a-5p, hsa-miR-99b-5p

microRNA set: Inositol phosphate metabolism
